Organism: Danio rerio
Source: Gene Ontology annotations
Aspect: biological process
Evidence codes: IMP mutant phenotype

Genes annotated directly (1):
- hsf4 (heat shock transcription factor 4): acts upstream of or within, IMP PMID:34339841

Further genes annotated to more specific terms (1):
ybx1

GO term: regulation of cellular senescence
Any process that modulates the frequency, rate or extent of cellular senescence.
Identifier: GO:2000772
Parent terms: is a regulation of cellular process
Regulates: regulates cellular senescence
Child terms with annotated genes: negative regulation of cellular senescence (1)
